Organism: Macaca mulatta
Source: Gene Ontology annotations
Aspect: biological process
Evidence codes: IEA electronic annotation

Genes annotated directly (2):
- GGCX (gamma-glutamyl carboxylase): involved in, IEA
- PNKD (PNKD metallo-beta-lactamase domain containing): involved in, IEA

Further genes annotated to more specific terms (1):
- PRKN (parkin RBR E3 ubiquitin protein ligase)

GO term: negative regulation of neurotransmitter secretion
Any process that stops, prevents, or reduces the frequency, rate or extent of the regulated release of a neurotransmitter.
Identifier: GO:0046929
Synonyms: down regulation of neurotransmitter secretion; down-regulation of neurotransmitter secretion; downregulation of neurotransmitter secretion
Parent terms: is a regulation of neurotransmitter secretion; is a negative regulation of neurotransmitter transport; is a negative regulation of secretion by cell
Regulates: negatively regulates neurotransmitter secretion
Child terms with annotated genes: negative regulation of spontaneous neurotransmitter secretion (1)
